Organism: Macaca mulatta
Source: Gene Ontology annotations
Aspect: biological process
Evidence codes: IBA biological aspect of ancestor

Genes annotated directly (2):
- MESP1 (mesoderm posterior bHLH transcription factor 1): involved in, IBA
- MESP2 (mesoderm posterior bHLH transcription factor 2): involved in, IBA

GO term: somite rostral/caudal axis specification
The establishment, maintenance and elaboration of the rostro-caudal axis of a somite, prior to the morphological formation of a somite boundary.
Identifier: GO:0032525
Synonyms: somite rostrocaudal axis specification
Parent terms: is a embryonic axis specification; is a anterior/posterior axis specification; part of somitogenesis
